# MED9

Organism: Homo sapiens
Source: Harmonizome dataset Pathway Commons Protein-Protein Interactions
Set type: interacting protein
Association: protein-protein associations from low-throughput or high-throughput protein-protein interaction data
Measurement: association by data aggregation

mediator complex subunit 9. The multiprotein Mediator complex is a coactivator required for activation of RNA polymerase II transcription by DNA bound transcription factors. The protein encoded by this gene is thought to be a subunit of the Mediator complex. This gene is located within the Smith-Magenis syndrome region on chromosome 17. [provided by RefSeq, Jul 2008] (NCBI Entrez Gene Database, 55090)

Genes (354):
ACIN1, ACSL1, ACSL3, ACSL4, AFF1, AFF4, AFG3L2, AGPS, AHCTF1, AIFM1, AKAP8L, ALDH3A2, ANAPC1, ANAPC2, ANAPC5, APMAP, APOD, APP, ARFGEF1, ARFGEF2, ARL8B, ATAD3A, ATAD3B, ATP1A1, ATP1B3,
ATP2A2, ATP2B4, ATP5F1A, ATP5F1B, ATP5F1C, ATP5PB, ATP5PO, ATR, AUP1, AZGP1, B3GNT1, BAG2, BCAP31, CAD, CANX, CAPRIN1, CBX4, CCAR1, CCNC, CCNT1, CCNT2, CCT3, CCT4, CDC23, CDK11B,
CDK19, CDK8, CDK9, CERS1, CHD9, CIP2A, CLCC1, CLPB, CLPTM1, CLPX, CLU, CMSS1, COMT, COPA, COPB1, COPB2, CSTF1, CYB5R3, CYP51A1, DCD, DDB1, DDOST, DDX20, DDX21, DDX31,
DDX39B, DDX3X, DDX50, DDX52, DHCR7, DHRS7, DHRS7B, DICER1, DIMT1, DNAJA1, DNAJA2, DNAJB12, DNALI1, DNM2, DPM1, DYNC1H1, DYNC1I2, DYNC1LI1, DYNC1LI2, EAF1, EAF2, EEF1A1, EIF4A1, ELL, ELL2,
EMD, EPHX1, ERC1, ESYT1, ESYT2, EXOC4, FAF2, FANCD2, FAR1, FBL, FBXW7, FDFT1, GCN1, GDPD1, GLUD1, GNPAT, GOLGA2, GPAT4, GPN3, HACD3, HADHA, HAUS7, HAX1, HCFC1, HDAC6,
HEATR1, HECTD1, HERC2, HLA-C, HM13, HNRNPF, HNRNPM, HSD17B12, HSPA1B, HSPA1L, HSPA8, HSPA9, HSPD1, HUWE1, IPO4, IPO7, IPO8, KANSL3, KLHDC2, KPNA2, KPNA4, LETM1, LMAN2, LMBR1, LMNA,
LPCAT1, LRPPRC, LRRC59, LUC7L3, MDN1, MED1, MED10, MED11, MED12, MED13, MED13L, MED14, MED15, MED16, MED17, MED18, MED19, MED20, MED21, MED22, MED23, MED24, MED25, MED26, MED27,
MED28, MED29, MED30, MED31, MED4, MED6, MED7, MED8, MOGS, MON2, MSH6, MTDH, MTX1, MYBBP1A, NCLN, NDUFS2, NDUFS3, NIPSNAP1, NLRX1, NOC4L, NOL8, NOLC1, NOMO1, NONO, NOP56,
NOP58, NPM1, NRF1, NSDHL, NUMA1, NUP205, NUP210, NUP93, OSBPL8, P3H1, P4HB, PGAM5, PGRMC1, PGRMC2, PHGDH, PIKFYVE, PIP, PNN, POLR2A, POLR2B, POLR2C, POLR2D, POLR2E, POLR2F, POLR2G,
POLR2H, POLR2I, POLR2J, POLR2K, POLR2L, PPIG, PPP6C, PPT1, PRKAR2A, PRKDC, PRP4K, PRPF19, PSMC6, PTBP1, PTGES2, PTOV1, PTPN1, PYCR2, RAB11A, RAB14, RAB2A, RAB4A, RAB5B, RAB5C, RAB6A,
RAB7A, RAB8A, RAD23B, RAI14, RANGAP1, RBM39, RDH11, RDH13, RECQL5, RFC3, RNPS1, RPAP2, RPL14, RPL3, RPN1, RSL1D1, RTN4, RUVBL1, SACM1L, SCAMP3, SCCPDH, SCFD1, SCO2, SEC22B, SEC61A1,
SLC25A3, SLC25A5, SLC3A2, SLC7A5, SMC1A, SMC3, SMC4, SMN2, SNRPD1, SPAG5, SPTLC1, SPTLC2, SRP68, SRP72, SRPRB, SRSF3, STN1, STT3A, STT3B, SUCLA2, TAF1, TAF10, TAF15, TAF2, TAF4,
TAF4B, TAF5, TAF6, TAF7, TARDBP, TBC1D15, TBCD, TCOF1, TFRC, TIMM50, TM9SF4, TMED9, TMEM161A, TMLHE, TMPO, TMX1, TNPO1, TOMM70, TOR1AIP1, TRAFD1, TRAP1, TRIM28, TRIP13, TRMT112, TTI1,
TTN, TUBA1B, TUBA1C, TUBB4B, TUFM, U2SURP, UBB, UBC, UBE3C, UBR5, UBTF, UNC45A, USP47, VAC14, VAT1, VCP, WRNIP1, XPO1, XPO5, YME1L1, YWHAB, YWHAE, YWHAG, YWHAQ, YWHAZ,
ZBTB9, ZC3H13, ZCCHC10, ZNF281

Link: http://www.ncbi.nlm.nih.gov/gene/55090
